Set: PMC4764462 F2
Species: Homo sapiens
Database: Enrichr library PFOCR Pathways 2023
Study: PMC4764462
Set type: genes read from a pathway figure of a published paper
Resource: https://pfocr.wikipathways.org/

Genes (9):
- KLF15 (KLF transcription factor 15)
- KLF5 (KLF transcription factor 5)
- SMAD2 (SMAD family member 2)
- SMAD3 (SMAD family member 3)
- SMAD4 (SMAD family member 4)
- SRF (serum response factor)
- TRPC1 (transient receptor potential cation channel subfamily C member 1)
- TRPC3 (transient receptor potential cation channel subfamily C member 3)
- TRPC6 (transient receptor potential cation channel subfamily C member 6)
